Gene set: nuclear-transcribed mRNA catabolic process, nonsense-mediated decay (GO:0000184)
Species: Danio rerio
Database: FishEnrichr library GO Biological Process 2018
Set type: genes annotated to a Gene Ontology biological process

Genes (12):
smg7 pym1 nbas upf1 upf3b pnrc2 rbm8a smg6 skic2 upf3a dhx34 smg5
